GO Cellular Component Annotations 2015
Organism: Homo sapiens
Source: Harmonizome

C4BPA, C4BPB (other organism cell; A cell of a secondary organism with which the first organism is interacting. (Gene Ontology, GO_0044216))
DHRS7C (longitudinal sarcoplasmic reticulum; The portion of the free sarcoplasmic reticulum consisting of longitudinal tubules that connect terminal cisternae. (Gene Ontology, GO_0014801))
POP7 (mitochondrial ribonuclease p complex; A ribonuclease P complex located in the mitochondrion of a eukaryotic cell, where it catalyzes the 5' endonucleolytic cleavage of precursor tRNAs to yield mature tRNAs. The subunit composition of mitochondrial ribonuclease P complexes varies between species, but the complex often contains a single RNA molecule and a single protein molecule. (Gene Ontology, GO_0030678))
ATG14, BECN1, PIK3C3, PIK3R4, VAC14 (phosphatidylinositol 3-kinase complex, class iii; A phosphatidylinositol 3-kinase complex that contains a catalytic class III phosphoinositide 3-kinase (PI3K) subunit bound to a regulatory (adaptor) subunit. Additional adaptor proteins may be present. Class III PI3Ks have a substrate specificity restricted to phosphatidylinositol (PI). (Gene Ontology, GO_0035032))
BAX, BCL2L1, MCL1 (bcl-2 family protein complex; A protein complex that consists of members of the Bcl-2 family of anti- and proapoptotic regulators. Bcl-2 proteins respond to cues from various forms of intracellular stress, such as DNA damage or cytokine deprivation, and interact with opposing family members to determine whether or not the caspase proteolytic cascade should be unleashed. (Gene Ontology, GO_0097136))
SIRT7 (nucleolar chromatin; The portion of nuclear chromatin associated with the nucleolus; includes the DNA encoding the ribosomal RNA. (Gene Ontology, GO_0030874))
EDN1, LRPAP1, RESP18 (rough endoplasmic reticulum lumen; The volume enclosed by the membranes of the rough endoplasmic reticulum. (Gene Ontology, GO_0048237))
IDE, PSMC4, PSMC5, UBQLN4 (cytosolic proteasome complex; A proteasome complex found in the cytosol of a cell. (Gene Ontology, GO_0031597))
RGP1, RIC1 (ric1-rgp1 guanyl-nucleotide exchange factor complex; A protein complex that acts as a nucleotide exchange factor for the GTPase Ypt6p, and is required for fusion of endosome-derived vesicles with the Golgi. (Gene Ontology, GO_0034066))
GPD1, GPD1L, GPD2 (glycerol-3-phosphate dehydrogenase complex; An enzyme complex that catalyzes the dehydrogenation of sn-glycerol 3-phosphate to form glycerone phosphate. (Gene Ontology, GO_0009331))
SERPINA5 (protein c inhibitor-tmprss11e complex; A heterodimeric protein complex that contains protein C inhibitor (SERPINA5) and transmembrane protease serine 11E (TMPRSS11E); formation of the complex inhibits the serine protease activity of transmembrane protease serine 11E. (Gene Ontology, GO_0036025))
ELL, ICE1, ICE2, ZC3H8 (histone locus body; A nuclear body associated with the histone gene locus that is thought to contain all of the factors necessary for histone mRNA transcription and pre-mRNA processing. In Drosophila, U7 snRNP is located in the histone locus body rather than the distinct Cajal body. (Gene Ontology, GO_0035363))
INHA, INHBA (inhibin complex; Heterodimeric hormone composed of an inhibin alpha subunit complexed with either an inhibin beta-A subunit, to form inhibin A, or an inhibin beta-B subunit, to form inhibin B. (Gene Ontology, GO_0043511))
ADAM8, VCAM1 (alpha9-beta1 integrin-vascular cell adhesion molecule-1 complex; A protein complex that consists of an alpha9-beta1 integrin complex bound to vascular cell adhesion molecule-1. (Gene Ontology, GO_0071065))
IMMP2L (mitochondrial inner membrane peptidase complex; Protease complex of the mitochondrial inner membrane, consisting of at least two subunits, involved in processing of both nuclear- and mitochondrially-encoded proteins targeted to the intermembrane space. (Gene Ontology, GO_0042720))
BAX (mitochondrial permeability transition pore complex; A protein complex that connects the inner and outer membranes of animal mitochondria and acts as a pore that can open transiently to allow free diffusion of solutes between the mitochondrial matrix and the cytosol. The pore complex is formed of the voltage-dependent anion channel (VDAC), the adenine nucleotide translocase (ANT) and cyclophilin-D (CyP-D). (Gene Ontology, GO_0005757))
HADHA, HADHB (mitochondrial fatty acid beta-oxidation multienzyme complex; A complex that includes the long-chain 3-hydroxyacyl-CoA dehydrogenase and long-chain enoyl-CoA hydratase activities in two subunits (alpha and beta), catalyzing two steps of the fatty acid beta-oxidation cycle within the mitochondrial matrix. (Gene Ontology, GO_0016507))
SIRT7 (nucleolus organizer region; A region of a chromosome where nucleoli form during interphase, and where genes encoding the largest rRNA precursor transcript are tandemly arrayed. (Gene Ontology, GO_0005731))
ATG13, RB1CC1, TBC1D5, ULK1 (ulk1-atg13-fip200 complex; A protein complex that is essential for mammalian autophagy, and consists of at least 3 proteins: ULK1, ATG13 and RB1CC1(FIP200). This complex is the mammalian counterpart of Atg1-Atg13-Atg17 in yeast. (Gene Ontology, GO_0070969))
ATRX, CNOT12, LRWD1, SIRT6 (telomeric heterochromatin; Heterochromatic regions of the chromosome found at the telomeres. (Gene Ontology, GO_0031933))
EEA1 (serine-pyruvate aminotransferase complex; An enzyme complex that catalyzes the formation of hydroxypyruvate and alanine from serine and pyruvate. (Gene Ontology, GO_0005969))
CEP164, CEP83, CEP89, FBF1, SCLT1 (ciliary transition fiber; A nine-bladed, propeller-like protein complex that links the distal end of the basal body and the cilium to the plasma membrane. Functions in protein sorting and gating (i.e. active and passive transport of proteins in and out of the cilium). (Gene Ontology, GO_0097539))
PHKA2, PHKB, PHKG1, PHKG2 (phosphorylase kinase complex; An enzyme complex that catalyzes the phosphorylation of phosphorylase b to form phosphorylase a. (Gene Ontology, GO_0005964))
CCNK, CDK13 (cyclin k-cdk13 complex; A protein complex consisting of cyclin Kand cyclin-dependent kinase 13 (CDK13). Cyclins are characterized by periodicity in protein abundance throughout the cell cycle. Cyclin-dependent kinases represent a family of serine/threonine protein kinases that become active upon binding to a cyclin regulatory partner. (Gene Ontology, GO_0002945))
PLN (calcium ion-transporting atpase complex; Protein complex that carries out the reaction: ATP + H2O + Ca2+(out) = ADP + phosphate + Ca2+(in). (Gene Ontology, GO_0090534))
NPM2 (cytoplasmic chromatin; The ordered and organized complex of DNA, protein, and sometimes RNA, that forms the chromosome in the cytoplasm. (Gene Ontology, GO_0000789))
EPC1, EPC2, ING3, KAT5 (piccolo nua4 histone acetyltransferase complex; A heterotrimeric H4/H2A histone acetyltransferase complex with a substrate preference of chromatin over free histones. It contains a subset of the proteins found in the larger NuA4 histone acetyltransferase complex; for example, the S. cerevisiae complex contains Esa1p, Yng2p, and Epl1p. (Gene Ontology, GO_0032777))
NUP153, NUP98, RANBP2, TPR (nuclear pore nuclear basket; A filamentous, cage-like assembly on the nuclear face of the nuclear pore complex (NPC). In S. cerevisiae, Mlp1p and Mlp2p are two major components of the NPC nuclear basket. In vertebrates, Tpr is a major component. (Gene Ontology, GO_0044615))
SDHA, SDHB, SDHC, SDHD (succinate dehydrogenase complex (ubiquinone); The enzyme that catalyzes the oxidation of succinate and ubiquinone to fumarate and ubiquinol; involved in aerobic respiration, repressed in anaerobic respiration. (Gene Ontology, GO_0045257))
SERPINA5 (protein c inhibitor-thrombin complex; A heterodimeric protein complex that contains protein C inhibitor (SERPINA5) and thrombin (F2); formation of the complex inhibits the serine protease activity of thrombin. (Gene Ontology, GO_0036028))
